# POU3F1 (POU class 3 homeobox 1)

Organism: Homo sapiens
Source: ChEA3 tissue library, retina
Content: genes co-expressed with the factor in samples of this tissue

Co-expressed genes (300):
SPSB4 NKAIN3 LRRC10B NDST4 TMEFF1 SMTNL1 ADH1A C11orf42 HGFAC RPL21P43 FIGNL2 COL2A1 PRSS45P TEKT2 NPY5R RP11-812D23.1 VDAC1P12 NODAL EPHA6 TTC29 RPSAP33 RP11-142C4.5 PTCHD3P2 EGFEM1P RP11-191H23.1
AKIRIN1P1 RP11-524C21.1 CTD-2007H13.1 MAPK15 RP3-403A15.1 RBM43P1 RP11-688H10.1 RP11-509P12.1 HINT2P1 SLIT1 PRSS42P SBF1P1 RP11-62G11.1 RP11-113D6.3 RSPH9 FAM90A1 OR9A3P OR7E89P RP3-354N19.3 NRARP RP11-74K11.1 SLIT2 S1PR3 ACVR2B COX6CP8
AC010975.2 RP11-248C1.3 PLEKHG1 SOX11 FZD5 AC016716.1 GARIN6 ACTG1P1 MTMR9LP ADGRA1 RP11-488L18.3 CTAGE14P RP11-232D9.4 OR13D1 FGF8 RPL23AP33 RPL21P23 RP11-1042B17.4 TUBB2B ENPP7P10 RP11-577N1.2 SRPK2P1 LRRC3B GS1-115G20.2 DLL1
P2RY12 GLYATL1P2 AC068134.10 RP11-388K12.3 RP4-730K3.3 MORF4L1P4 PDCL3P5 GPR171 RP11-203L2.3 BTNL2 CPB2 RP11-1053O12.1 TAFA2 PLEKHG4B INSRR MSH4 FOXI3 RP11-144C15.1 ENKUR TSGA10IP KCNMB4 CCNA1 RP11-815D16.1 PTP4A1P3 HMGN1P15
CFAP100 RNPS1P1 ATP6V1B1 MEMO1P5 CRYGEP RP11-65E10.1 ZNF732 BCL7A ELOCP23 ZBBX RP11-472F14.4 PTF1A TIGD3 RP11-390P2.2 SPMIP9 CNTN2 NYAP1 FTOP1 NOP56P2 SALL4P7 ACKR5 RP11-46A10.8 RNF175 GPRIN2 RP11-876F14.2
KLHL35 FEN1P1 GJC3 PSMC1P13 RP11-30B1.1 SAXO4 PABPC1P7 DEFB108B STOX2 TAS2R10 MRGPRX4 TMPRSS11CP TMPRSS11A TAS2R6P RP11-551L14.8 KLRB1 COX5BP6 AC005534.6 RP11-427P5.2 LRRTM3 DLX2 CNIH2 RP11-166N6.3 IFIT1B MYO16
RP5-1046G13.2 REM2 PTPRQ KRT17P8 RP11-453E17.4 RP11-142C4.4 OR52N5 TRIM71 ABCB11 SDK1 ZFTA GREB1 EXTL2P1 GAREM2 RP11-553K23.2 RP11-342L8.2 RP3-382I10.3 GNRHR ARHGAP19-SLIT1 FGF19 ST13P20 RPSAP41 HEY1 JAKMIP2 ADGRB3
IL6RP1 RP11-144O23.8 PCNAP1 RP11-492I2.1 GAPDHP42 SUMO2P2 SUMO2P16 MRPS21P3 PCDHB19P TPTE2P1 ZDHHC11 PRSS50 ZBTB39 PNPT1P1 RP11-667M19.9 RP11-46A10.6 RPA2P3 PGBD4P4 RPL21P32 RP11-357G3.1 SFRP2 BTG1P1 TAS2R3 RP11-216N14.5 MRPL22P1
RP11-214K3.5 RP11-98H4.4 RP11-401N16.2 PPIEL RP11-537E18.1 PURG RP11-521A24.1 TBCAP2 RP11-87N24.1 DPYSL5 AC080125.1 BHMT AGPAT4 LRFN5 MACROH2A2 KLF17P1 RP11-98H4.1 CRYGC ATG12P2 ENPP7P2 KDM2B GLI1 TNRC18P1 GAPDHP56 TOX
CNTN5 SDHCP3 CHD4 BOLA2P3 CTC-303L1.1 TRPM5 RP3-465N24.5 FOXN4 RP11-477E3.2 MEIS1 RP5-1147A1.2 VENTXP6 AC069063.2 PLXNC1 RP11-119F7.3 OTUD4P1 NEUROG2 ATOH7 RP11-183E9.2 OR2B4P RP11-400K9.2 EIF3EP1 CPA1 LGR6 TMEM169
NUP210P3 RP3-415N12.1 ATXN7L2 HSPA8P4 OR2D2 RP11-166N6.1 FXYD6-FXYD2 CTD-2381F24.1 RPL6P7 ROPN1B TRIM24 OR51I1 OR7E7P OR7E28P SLC2A3P2 ALMS1P1 LGR5 RP11-677M14.6 CAVIN4 RP11-20P5.2 DNAI1 VENTXP7 TH DTX4 OR13C9
EPHA5 FAM90A11 RP11-351I21.7 CDCA4P1 RP11-235P11.1 MIR1915HG RP11-475F14.1 ASPRV1 PLEKHA8 CYP2R1 ADGRL2 OR2B3 TRIM45 CFAP206 RP11-175P13.3 DCD FGFBP3 INSYN2A AC140076.1 TMEM81 CFAP95 TRHR ZBTB10 RP11-848G14.2 TAS2R8
